Organism: Danio rerio
Source: Gene Ontology annotations
Aspect: biological process
Evidence codes: IBA biological aspect of ancestor; ISS sequence or structural similarity

Genes annotated directly (1):
- mlst8 (MTOR associated protein, LST8 homolog (S. cerevisiae)): involved in, ISS

Genes annotated directly: involved in, IBA (6):
mapkap1, prr5a, prr5b, prr5l, rictora, rictorb

GO term: TORC2 signaling
A series of intracellular molecular signals mediated by TORC2; TOR (rapamycin-insensitive companion of TOR) in complex with at least Rictor (regulatory-associated protein of TOR), or orthologs of, and other signaling components.
Identifier: GO:0038203
Synonyms: TORC2 signal transduction
Parent terms: is a TOR signaling
